# medulla layer M9

Organism: Drosophila melanogaster
Source: FlyBase phenotype annotations (phenotypic class, or the anatomical structure affected)

Middle layer of the inner medulla.

Genes whose perturbation gives this phenotype (2):
- PlexA (Plexin A): PlexA<22> (P-stage) PMID:38738602
- vvl (ventral veins lacking): vvl<dfr-E82> (somatic clone) PMID:21303851

Identifier: FBbt:00003759
Synonyms: medulla layer 9
Parent terms: is a medulla layer; part of inner medulla
